Organism: Homo sapiens
Source: Harmonizome dataset HMDB Metabolites of Enzymes
Set type: metabolite
Association: protein-metabolite associations by manual literature curation
Measurement: association by literature curation

Genes (34):
- CD36 (CD36 molecule (CD36 blood group))
- LIPC (lipase C, hepatic type)
- DGAT2 (diacylglycerol O-acyltransferase 2)
- APOA4 (apolipoprotein A4)
- PNLIPRP2 (pancreatic lipase related protein 2 (gene/pseudogene))
- SLC27A1 (solute carrier family 27 member 1)
- LIPE (lipase E, hormone sensitive type)
- CPT1B (carnitine palmitoyltransferase 1B)
- PNPLA3 (patatin like domain 3, 1-acylglycerol-3-phosphate O-acyltransferase)
- DGAT1 (diacylglycerol O-acyltransferase 1)
- PNLIP (pancreatic lipase)
- MOGAT2 (monoacylglycerol O-acyltransferase 2)
- APOC3 (apolipoprotein C3)
- PNPLA4 (patatin like domain 4, phospholipase and triacylglycerol lipase)
- CPT1A (carnitine palmitoyltransferase 1A)
- LIPG (lipase G, endothelial type)
- MOGAT1 (monoacylglycerol O-acyltransferase 1)
- PNLIPRP1 (pancreatic lipase related protein 1)
- CEL (carboxyl ester lipase)
- APOE (apolipoprotein E)
- LIPF (lipase F, gastric type)
- APOA1 (apolipoprotein A1)
- MOGAT3 (monoacylglycerol O-acyltransferase 3)
- CETP (cholesteryl ester transfer protein)
- LIPA (lipase A, lysosomal acid type)
- MGLL (monoglyceride lipase)
- CES1 (carboxylesterase 1)
- APOA5 (apolipoprotein A5)
- APOB (apolipoprotein B)
- MTTP (microsomal triglyceride transfer protein)
- CPT2 (carnitine palmitoyltransferase 2)
- LPL (lipoprotein lipase)
- PLB1 (phospholipase B1)
- P4HB (prolyl 4-hydroxylase subunit beta)

Set: TG(18:1(9Z)/20:5(5Z,8Z,11Z,14Z,17Z)/20:1(11Z))
Link: http://www.hmdb.ca/metabolites/HMDB50222
